Organism: Xenopus tropicalis
Source: Gene Ontology annotations
Aspect: biological process
Evidence codes: ISS sequence or structural similarity

Genes annotated directly (1):
- klhl40 (kelch like family member 40): acts upstream of or within, ISS

GO term: skeletal muscle fiber differentiation
The process in which a relatively unspecialized cell acquires specialized features of a skeletal muscle fiber cell. Skeletal muscle fiber differentiation starts with myoblast fusion and the appearance of specific cell markers (this is the cell development step). Then individual skeletal muscle fibers fuse to form bigger myotubes and start to contract.
Identifier: GO:0098528
Parent terms: is a myotube differentiation; is a skeletal muscle cell differentiation
